Organism: Mus musculus
Source: Gene Ontology annotations
Aspect: molecular function
Evidence codes: IEA electronic annotation; ISO sequence orthology; ISS sequence or structural similarity

Genes annotated directly (2):
- Ak1 (adenylate kinase 1): contributes to, ISO
- Nme1 (NME/NM23 nucleoside diphosphate kinase 1): enables, ISS; ISO; IEA

Genes annotated directly: enables, IEA (4):
- Ak2 (adenylate kinase 2)
- Ak3 (adenylate kinase 3)
- Ak4 (adenylate kinase 4)
- Cmpk1 (cytidine/uridine monophosphate kinase 1)

Further genes annotated to more specific terms (27):
Nme9, Nme6, Nme7, Pals2, Ppip5k2, Guk1, Gm17949, Ip6k3, Ip6k2, Pmvk, Cmpk2, Ak5, Dtymk, Itpkc, Uap1, Pck1, Ak8, Ak9, Nme4, Nme2, Ak6, Ppip5k1, Pals1, Ak7, Nme3,
Ip6k1, Itpka

GO term: phosphotransferase activity, phosphate group as acceptor
Catalysis of the transfer of a phosphorus-containing group from one compound (donor) to a phosphate group (acceptor).
Identifier: GO:0016776
Parent terms: is a transferase activity, transferring phosphorus-containing groups
Child terms with annotated genes: inositol-1,3,4,5,6-pentakisphosphate kinase activity (2); inositol hexakisphosphate kinase activity (7); diphosphoinositol pentakisphosphate kinase activity (2); nucleoside diphosphate kinase activity (16); phosphomevalonate kinase activity (1); nucleoside triphosphate adenylate kinase activity (2); deoxynucleoside phosphate kinase activity, ATP as phosphate donor (8); farnesyl diphosphate kinase activity (1); nucleoside monophosphate kinase activity (15); protein serine pyrophosphorylase activity (1)
